HSPA1B (Homo sapiens): relations recorded in MSigDB transcription factor motif sets

HSPA1B has its expression controlled by HSF1; HSF2.